# positive regulation of skeletal muscle tissue development

Organism: Homo sapiens
Source: Harmonizome dataset GO Biological Process Annotations
Set type: biological process
Association: gene-biological process associations from curated gene annotations
Measurement: association by literature curation

Any process that activates, maintains or increases the rate of skeletal muscle tissue development. (Gene Ontology, GO_0048643)

Genes (17):
SOX17 HMGCR CYP26B1 BMAL1 MYOD1 USP2 TBX1 RPS6KB1 SHH SHOX2 MYF5 MYF6 MEF2C GPC1 BCL2 MYOG CDON

Link: http://amigo.geneontology.org/amigo/term/GO:0048643
